Signature: Breast_Roll08_64genes
Species: Homo sapiens
Database: GeneSigDB
Description: Table 1. Epigenetically Regulated Genes Chosen for Expression Analysis
Tissue: Breast
Study organism: Human
Platform: RT-PCR
Source paper: PMID 18221536, Table11

Genes (58):
PGR, SERPINB5, CCND2, RB1, GADD45A, CFB, HOXD11, TFAP2A, SIM1, LCN2, PCDHGB6, ADAM23, APC, MGMT, CST6, CEACAM6, ESR1, ESR2, WT1, SFN, TMEM45A, ISG15, RP11-845M18.1, CDKN1A, IGFBP5,
DAPK1, BARD1, RP11-26M5.2, PRDM2, PER1, GSTP1, CTCF, CEACAM5, THBS1, CYP1B1, PARP12, CDKN2B, SCNN1A, SASH1, APBA2, CAVIN3, BRCA1, GNA15, LGALS3BP, TCIM, TP73, MYB, HS3ST2, GPC3, STK11,
IFI27, MLH1, APBA1, GJB2, HIC1, CDKN2A, RASSF1, CDH1
